Relations of Homo sapiens FASTKD2 in curated interaction databases, through Pathway Commons

FASTKD2 interacts with AARS2 (BioGRID) [PMID 34079125]; ABT1 (BioGRID) [PMID 33961781]; ACAD9 (BioGRID) [PMID 32877691]; ACAT1 (BioGRID) [PMID 32877691]; ACOT1 (BioGRID) [PMID 32877691]; ACOT2 (BioGRID) [PMID 32877691]; AFG3L2 (BioGRID) [PMID 32877691]; AIFM1 (BioGRID) [PMID 32877691]; AK4 (BioGRID) [PMID 32877691]; ALAS1 (BioGRID) [PMID 32877691]; APIP (IntAct/BioGRID) [PMID 26186194, 28514442, 33961781]; ATAD3A (IntAct) [PMID 22453275]; ATAD3B (IntAct) [PMID 22453275]; ATP5F1B (IntAct) [PMID 28892042]; ATP5F1D (BioGRID) [PMID 32877691]; ATP5MF-PTCD1 (BioGRID) [PMID 32877691]; ATP5PD (BioGRID) [PMID 32877691]; ATP5PO (BioGRID) [PMID 32877691]; ATP6V1A (BioGRID) [PMID 35831314]; ATPAF1 (BioGRID) [PMID 32877691]; AUH (BioGRID) [PMID 32877691]; BCS1L (BioGRID) [PMID 32877691]; BIRC3 (BioGRID) [PMID 30948266]; C1QBP (IntAct/BioGRID) [PMID 28892042, 32877691]; CAP2 (BioGRID) [PMID 35831314].
FASTKD2 interacts with CARS2 (BioGRID) [PMID 32877691]; CBX6 (BioGRID) [PMID 33961781]; CCDC90B (BioGRID) [PMID 32877691]; CCNF (BioGRID) [PMID 36114006]; CDC42 (BioGRID) [PMID 31871319]; CFTR (IntAct) [PMID 35156780, 36012204]; CHCHD1 (BioGRID) [PMID 32877691]; CIRBP (BioGRID) [PMID 33961781]; CLEC16A (BioGRID) [PMID 36538041]; CLPP (BioGRID) [PMID 31056398, 32628020]; CLTC (BioGRID) [PMID 26344197]; COX8A (BioGRID) [PMID 34079125]; CS (BioGRID) [PMID 32877691, 34079125]; DAP3 (BioGRID) [PMID 32877691]; DCAF8 (BioGRID) [PMID 33961781]; DDX28 (IntAct/BioGRID) [PMID 28514442, 28892042, 32877691, 33961781]; DHX30 (BioGRID) [PMID 32877691]; DLAT (IntAct) [PMID 28892042]; DLD (IntAct) [PMID 28892042]; DLST (IntAct/BioGRID) [PMID 28892042, 32877691]; DPEP1 (IntAct/BioGRID) [PMID 28514442, 33961781]; DUSP1 (IntAct/BioGRID) [PMID 31980649]; ECHS1 (BioGRID) [PMID 32877691]; EIF2AK2 (BioGRID) [PMID 32877691]; ELAC2 (BioGRID) [PMID 32877691].
FASTKD2 interacts with ERAL1 (IntAct/BioGRID) [PMID 28892042, 32877691]; ETFA (BioGRID) [PMID 32877691]; ETFB (BioGRID) [PMID 32877691]; EXD2 (BioGRID) [PMID 32877691]; FAHD1 (BioGRID) [PMID 33961781]; FAM120A (BioGRID) [PMID 33961781]; FASTKD3 (IntAct) [PMID 20869947]; FASTKD5 (BioGRID) [PMID 32877691]; FHIP2B (IntAct) [PMID 34882091]; FTL (BioGRID) [PMID 33961781]; GATD3 (BioGRID) [PMID 32877691]; GBE1 (BioGRID) [PMID 35831314]; GFM1 (BioGRID) [PMID 32877691]; GFM2 (BioGRID) [PMID 32877691]; GLI4 (BioGRID) [PMID 33961781]; GLS (BioGRID) [PMID 32877691]; GNB2 (BioGRID) [PMID 37689310]; GRSF1 (BioGRID) [PMID 29395067, 32877691, 35831314]; GYPA (BioGRID) [PMID 33961781]; HADH (BioGRID) [PMID 32877691]; HADHA (IntAct) [PMID 28892042]; HARS2 (BioGRID) [PMID 32877691]; HINT2 (BioGRID) [PMID 32877691]; HNF4A (BIND) [PMID 14988562]; HNRNPA1 (IntAct/BioGRID) [PMID 26186194, 28514442, 33961781].
FASTKD2 interacts with HNRNPU (BioGRID) [PMID 33961781]; HNRNPUL1 (BioGRID) [PMID 32877691]; HSCB (IntAct/BioGRID) [PMID 28380382, 33957083]; HSPA5 (IntAct) [PMID 28892042]; HSPA9 (IntAct) [PMID 28892042]; HSPD1 (IntAct/BioGRID) [PMID 28892042, 32877691]; IARS2 (BioGRID) [PMID 32877691]; IBA57 (BioGRID) [PMID 32877691]; IGF2BP3 (BioGRID) [PMID 33961781]; ILF2 (BioGRID) [PMID 33961781]; ILF3 (BioGRID) [PMID 35271311]; IMMP2L (IntAct/BioGRID) [PMID 31617661]; KGD4 (BioGRID) [PMID 32877691]; LAMP2 (IntAct) [PMID 32814053]; LETM1 (BioGRID) [PMID 32877691]; LIN28A (BioGRID) [PMID 24778252, 33961781]; LRPPRC (IntAct/BioGRID) [PMID 28892042, 32877691]; LRRK2 (IntAct) [PMID 31046837]; LYPD3 (BioGRID) [PMID 26186194, 33961781]; MAGEA1 (IntAct/BioGRID) [PMID 26186194, 28514442, 33961781]; MALSU1 (IntAct) [PMID 28892042]; MAP7 (BioGRID) [PMID 33961781]; MCAT (IntAct/BioGRID) [PMID 28892042, 33961781]; MCM2 (BioGRID) [PMID 25963833]; MCUR1 (BioGRID) [PMID 32877691].
FASTKD2 interacts with MDH2 (BioGRID) [PMID 32877691]; ME2 (BioGRID) [PMID 32877691]; METTL15 (BioGRID) [PMID 32877691]; METTL17 (BioGRID) [PMID 32877691]; MIEF1 (IntAct) [PMID 28892042]; MMAB (BioGRID) [PMID 32877691]; MRM3 (IntAct/BioGRID) [PMID 28892042, 32877691]; MRPL11 (BioGRID) [PMID 32877691]; MRPL12 (IntAct/BioGRID) [PMID 28514442, 32877691, 33961781]; MRPL13 (BioGRID) [PMID 32877691, 33961781]; MRPL15 (BioGRID) [PMID 32877691]; MRPL19 (BioGRID) [PMID 32877691]; MRPL2 (BioGRID) [PMID 33961781]; MRPL20 (BioGRID) [PMID 32877691]; MRPL21 (BioGRID) [PMID 32877691]; MRPL22 (BioGRID) [PMID 32877691]; MRPL24 (BioGRID) [PMID 32877691]; MRPL28 (BioGRID) [PMID 32877691]; MRPL3 (BioGRID) [PMID 32877691]; MRPL30 (BioGRID) [PMID 33961781]; MRPL38 (BioGRID) [PMID 32877691]; MRPL39 (BioGRID) [PMID 32877691]; MRPL4 (IntAct/BioGRID) [PMID 26186194, 28514442, 32877691, 33961781]; MRPL41 (BioGRID) [PMID 32877691]; MRPL42 (BioGRID) [PMID 32877691].
FASTKD2 interacts with MRPL43 (BioGRID) [PMID 32877691]; MRPL44 (BioGRID) [PMID 32877691]; MRPL45 (BioGRID) [PMID 32877691]; MRPL46 (BioGRID) [PMID 32877691]; MRPL48 (BioGRID) [PMID 32877691]; MRPL49 (BioGRID) [PMID 32877691]; MRPL50 (IntAct/BioGRID) [PMID 26496610, 32877691]; MRPL51 (BioGRID) [PMID 33961781]; MRPL52 (BioGRID) [PMID 32877691, 33961781]; MRPL53 (BioGRID) [PMID 32877691]; MRPL58 (IntAct/BioGRID) [PMID 20186120, 32877691]; MRPL9 (BioGRID) [PMID 32877691]; MRPS10 (BioGRID) [PMID 32877691]; MRPS11 (BioGRID) [PMID 32877691]; MRPS12 (BioGRID) [PMID 32877691]; MRPS14 (BioGRID) [PMID 32877691]; MRPS16 (BioGRID) [PMID 32877691]; MRPS17 (BioGRID) [PMID 32877691]; MRPS18A (BioGRID) [PMID 33961781]; MRPS18B (BioGRID) [PMID 32877691]; MRPS2 (BioGRID) [PMID 32877691]; MRPS22 (BioGRID) [PMID 32877691]; MRPS23 (BioGRID) [PMID 32877691]; MRPS24 (BioGRID) [PMID 32877691]; MRPS25 (BioGRID) [PMID 32877691].
FASTKD2 interacts with MRPS26 (BioGRID) [PMID 32877691]; MRPS27 (BioGRID) [PMID 32877691]; MRPS28 (BioGRID) [PMID 32877691]; MRPS30 (BioGRID) [PMID 32877691]; MRPS31 (BioGRID) [PMID 32877691]; MRPS33 (BioGRID) [PMID 32877691]; MRPS34 (BioGRID) [PMID 32877691]; MRPS35 (BioGRID) [PMID 32877691]; MRPS5 (BioGRID) [PMID 32877691]; MRPS6 (BioGRID) [PMID 32877691]; MRPS7 (BioGRID) [PMID 32877691]; MRPS9 (BioGRID) [PMID 32877691]; MRRF (BioGRID) [PMID 32877691]; MSI1 (BioGRID) [PMID 33961781]; MTERF3 (IntAct/BioGRID) [PMID 28514442, 28892042, 32877691, 33961781]; MTERF4 (IntAct) [PMID 28892042]; MTFMT (BioGRID) [PMID 32877691]; MTG1 (BioGRID) [PMID 32877691]; MTG2 (IntAct/BioGRID) [PMID 28892042, 32877691]; MTIF2 (BioGRID) [PMID 32877691]; MTIF3 (BioGRID) [PMID 32877691]; MTNAP1 (BioGRID) [PMID 32877691]; MTPAP (BioGRID) [PMID 32877691]; MTRES1 (BioGRID) [PMID 32877691]; MTRF1 (BioGRID) [PMID 32877691].
FASTKD2 interacts with MTRF1L (BioGRID) [PMID 32877691]; MTRFR (BioGRID) [PMID 32877691]; MYC (IntAct/BioGRID) [PMID 17353931, 29467282]; MYCN (BioGRID) [PMID 35013218]; MYH10 (BioGRID) [PMID 32877691]; NDUFA12 (BioGRID) [PMID 32877691]; NDUFA2 (BioGRID) [PMID 32877691]; NDUFA5 (BioGRID) [PMID 32877691]; NDUFA6 (BioGRID) [PMID 32877691]; NDUFA7 (BioGRID) [PMID 32877691]; NDUFA9 (BioGRID) [PMID 32877691]; NDUFAB1 (IntAct) [PMID 28892042]; NDUFAF2 (BioGRID) [PMID 32877691]; NDUFAF4 (BioGRID) [PMID 32877691]; NDUFS1 (BioGRID) [PMID 32877691]; NDUFS2 (BioGRID) [PMID 32877691]; NDUFS3 (BioGRID) [PMID 32877691]; NDUFS4 (BioGRID) [PMID 32877691]; NDUFS6 (BioGRID) [PMID 32877691]; NDUFS7 (BioGRID) [PMID 32877691]; NDUFS8 (BioGRID) [PMID 32877691]; NDUFV1 (BioGRID) [PMID 32877691]; NDUFV2 (BioGRID) [PMID 32877691]; NDUFV3 (BioGRID) [PMID 32877691]; NEIL1 (BioGRID) [PMID 33961781].
FASTKD2 interacts with NFS1 (BioGRID) [PMID 32877691]; NGRN (IntAct/BioGRID) [PMID 27667664, 28514442, 32877691, 33961781]; NME4 (BioGRID) [PMID 32877691]; NOA1 (IntAct) [PMID 28892042]; NR2C2 (BioGRID) [PMID 30463901]; NR4A1 (BioGRID) [PMID 33087562]; NSUN4 (IntAct) [PMID 28892042]; NUP42 (BioGRID) [PMID 33961781]; OCIAD1 (BioGRID) [PMID 33961781]; OGDH (IntAct/BioGRID) [PMID 28892042, 32877691]; PABPC5 (BioGRID) [PMID 33961781]; PARL (IntAct/BioGRID) [PMID 31617661]; PDHA1 (IntAct/BioGRID) [PMID 28892042, 34079125]; PDHB (IntAct) [PMID 28892042]; PDK1 (IntAct) [PMID 28892042]; PDK2 (IntAct) [PMID 28892042]; PDK3 (IntAct/BioGRID) [PMID 28892042, 32877691]; PDPR (BioGRID) [PMID 32877691]; PHLDA3 (IntAct) [PMID 17353931]; PLEKHA4 (BioGRID) [PMID 31091453]; PMPCA (BioGRID) [PMID 32877691]; PMPCB (BioGRID) [PMID 32877691]; PNPT1 (BioGRID) [PMID 32877691]; POLRMT (IntAct/BioGRID) [PMID 28892042, 32877691]; POTEE (BioGRID) [PMID 32877691].
FASTKD2 interacts with PPIF (BioGRID) [PMID 32877691]; PPP1R9B (BioGRID) [PMID 34591612]; PRKN (BioGRID) [PMID 35256949]; PRORP (BioGRID) [PMID 32877691]; PRR3 (BioGRID) [PMID 33961781]; PTCD1 (IntAct/BioGRID) [PMID 28514442, 28892042, 33961781]; PTCD3 (BioGRID) [PMID 32877691]; PYCR1 (BioGRID) [PMID 32877691]; PYCR2 (BioGRID) [PMID 32877691]; RAF1 (IntAct) [PMID 37045861]; RBM3 (BioGRID) [PMID 33961781]; RBM42 (IntAct/BioGRID) [PMID 28514442]; RBM47 (BioGRID) [PMID 33961781]; RBMS2 (BioGRID) [PMID 33961781]; RBMS3 (BioGRID) [PMID 33961781]; RBMX (BioGRID) [PMID 26186194, 33961781]; RBX1 (BioGRID) [PMID 35831314]; RCC1L (BioGRID) [PMID 27667664, 32877691]; RECQL4 (BioGRID) [PMID 29229926]; RHOA (BioGRID) [PMID 31871319]; RHOBTB1 (BioGRID) [PMID 31871319]; RHOF (BioGRID) [PMID 31871319]; RHOG (BioGRID) [PMID 31871319]; RHOJ (BioGRID) [PMID 31871319]; RHOU (BioGRID) [PMID 31871319].
FASTKD2 interacts with RHOV (BioGRID) [PMID 31871319]; RND2 (BioGRID) [PMID 31871319]; RND3 (BioGRID) [PMID 31871319]; RNF157 (BioGRID) [PMID 28655764]; RNF4 (BioGRID) [PMID 29180619]; RPL11 (BioGRID) [PMID 35271311]; RPL5 (BioGRID) [PMID 35271311]; RPUSD4 (BioGRID) [PMID 27667664, 32877691, 33961781]; SH2D3C (IntAct/BioGRID) [PMID 31980649]; SH3GLB1 (IntAct) [PMID 32814053]; SHMT2 (BioGRID) [PMID 32877691]; SLIRP (IntAct/BioGRID) [PMID 28892042, 32877691]; SNRNP70 (BioGRID) [PMID 29802200]; SQSTM1 (BioGRID) [PMID 33545068]; SRSF3 (BioGRID) [PMID 33961781]; SRSF6 (BioGRID) [PMID 33961781]; SRSF7 (BioGRID) [PMID 33961781]; SSBP1 (BioGRID) [PMID 32877691]; SSRP1 (BioGRID) [PMID 35271311]; SUPV3L1 (BioGRID) [PMID 32877691]; TACO1 (BioGRID) [PMID 32877691]; TBRG4 (BioGRID) [PMID 32877691]; TFB1M (IntAct) [PMID 28892042]; THEM4 (BioGRID) [PMID 32877691]; TIMM44 (BioGRID) [PMID 32877691].
FASTKD2 interacts with TNFRSF10C (BioGRID) [PMID 33961781]; TRAF6 (IntAct) [PMID 17353931]; TRAP1 (BioGRID) [PMID 34079125]; TRIM67 (BioGRID) [PMID 36215168]; TRMT10C (BioGRID) [PMID 32877691]; TRUB2 (IntAct/BioGRID) [PMID 27667664, 28514442, 32877691, 33961781]; TSC22D1 (IntAct) [PMID 17353931]; TSFM (BioGRID) [PMID 32877691]; TUFM (BioGRID) [PMID 32877691]; USP7 (IntAct/BioGRID) [PMID 26496610]; VWA8 (BioGRID) [PMID 32877691]; WDR5 (BioGRID) [PMID 33022573]; YARS2 (IntAct/BioGRID) [PMID 28514442, 28892042, 33961781]; YBX1 (IntAct/BioGRID) [PMID 28892042, 33961781]; YBX2 (BioGRID) [PMID 33961781]; YWHAE (BioGRID) [PMID 23472066]; ZC3H3 (IntAct/BioGRID) [PMID 26186194, 28514442, 33961781]; ZNF324B (IntAct/BioGRID) [PMID 28514442, 33961781]; ZNF346 (BioGRID) [PMID 33961781]; ZNF524 (BioGRID) [PMID 33961781]; ZNF574 (BioGRID) [PMID 33961781].
FASTKD2 is in a complex with DDX28 (CORUM) [PMID 25683715]; DHX30 (CORUM) [PMID 25683715]; FASTKD5 (CORUM) [PMID 25683715]; GRSF1 (CORUM) [PMID 25683715].